Organism: Homo sapiens
Source: MSigDB 2026.2.Hs, positional gene sets

Members (66):
RNU7-151P, CENPE, UBE2D3-AS1, KRT8P46, ARHGEF38-IT1, RNU6-462P, ATP5F1EP1, TBCK, LRRC37A15P, RN7SL728P, MANBA, RNU6-351P, SLC9B2, GSTCD-AS1, CXXC4, BDH2, NFKB1-AS2, RNU6-553P, EMCN-AS1, PPP3CA, WDR12P1, NFKB1, UBE2D3, EMCN, ACTR3BP4,
GSTCD, DKK2-AS1, DDIT4L-AS1, AIMP1, EEF1A1P9, TET2, INTS12, CISD2, SLC39A8, PIMREGP2, TACR3, SLC9B1, NFKB1-AS1, CXXC4-AS1, MIR1255A, PPP3CA-DT, RPL21P49, BANK1, LINC01217, NPNT, RN7SL89P, TET2-AS1, MTND5P5, ENSG00000294443, LINC01218,
TACR3-AS1, LINC02173, PPA2, ARHGEF38, GIMD1, RNU6-635P, DDIT4L, ENSG00000249635, LINC02428, DDX3P3, LINC02503, PABPC1P7, RPL6P14, LINC01216, MIR8066, ARHGEF38-DT

Set: chr4q24
Ensembl 116 genes in cytogenetic band chr4q24
Exact source: Ensembl 116 human gene annotation on the GRCh38.p14 reference chromosomes only.
